Organism: Homo sapiens
Source: miEAA, miRTarBase mature

microRNAs (28):
- hsa-miR-26b-5p
- hsa-miR-708-3p
- hsa-miR-3173-3p
- hsa-miR-221-3p
- hsa-miR-6722-3p
- hsa-miR-6783-5p
- hsa-miR-1305
- hsa-miR-4725-3p
- hsa-miR-4747-5p
- hsa-miR-5196-5p
- hsa-miR-6780b-5p
- hsa-miR-4779
- hsa-miR-6510-5p
- hsa-miR-4465
- hsa-miR-6715b-3p
- hsa-miR-676-5p
- hsa-miR-6875-3p
- hsa-miR-3120-3p
- hsa-miR-4659a-3p
- hsa-miR-4271
- hsa-miR-6891-5p
- hsa-miR-1909-3p
- hsa-miR-26a-5p
- hsa-miR-4659b-3p
- hsa-miR-498-5p
- hsa-miR-7844-5p
- hsa-miR-1297
- hsa-miR-4533

microRNA set: ASXL3
